FSCB
Homo sapiens, miEAA, miRTarBase mature

microRNAs (2):
hsa-miR-335-5p, hsa-miR-148b-3p
